Disease: Developmental Delay, Epilepsy, and Neonatal Diabetes
Species: Rattus norvegicus
Database: Rat Genome Database disease ontology annotations
Identifier: DOID:9007447
Synonyms: DEND SYNDROME
Parent terms: is a neonatal diabetes mellitus; is a epilepsy; is a Psychomotor Disorders
Evidence codes: ISO sequence orthology

Genes annotated directly (1):
- Kcnj11 (potassium inwardly-rectifying channel, subfamily J, member 11): ISO from ClinVar PMID:15580558
